Organism: Homo sapiens
Source: Enrichr library lncHUB lncRNA Co-Expression
Set type: genes whose expression correlates most with the named gene across public RNA-seq samples
Resource: https://amp.pharm.mssm.edu/lnchub/

Genes (100):
- OS9 (OS9 endoplasmic reticulum lectin)
- OR4D10 (olfactory receptor family 4 subfamily D member 10)
- LMX1B (LIM homeobox transcription factor 1 beta)
- COL5A1 (collagen type V alpha 1 chain)
- COL1A2 (collagen type I alpha 2 chain)
- SLC35G4 (solute carrier family 35 member G4)
- CCIN (calicin)
- GXYLT2 (glucoside xylosyltransferase 2)
- VEGFD (vascular endothelial growth factor D)
- KCNB2 (potassium voltage-gated channel subfamily B member 2)
- DAOA (D-amino acid oxidase activator)
- HOXC6 (homeobox C6)
- PROP1 (PROP paired-like homeobox 1)
- GATA3 (GATA binding protein 3)
- FZD7 (frizzled class receptor 7)
- FKBP7 (FKBP prolyl isomerase 7)
- PLAC9 (placenta associated 9)
- MAGED2 (MAGE family member D2)
- PTGIS (prostaglandin I2 synthase)
- MAP1LC3C (microtubule associated protein 1 light chain 3 gamma)
- GOLGA2 (golgin A2)
- COL6A6 (collagen type VI alpha 6 chain)
- GOLGA6B (golgin A6 family member B)
- NAV3 (neuron navigator 3)
- C17orf58 (chromosome 17 open reading frame 58)
- DYNLT2 (dynein light chain Tctex-type 2)
- ISLR (immunoglobulin superfamily containing leucine rich repeat)
- TNXB (tenascin XB)
- LRRC17 (leucine rich repeat containing 17)
- ELAPOR2 (endosome-lysosome associated apoptosis and autophagy regulator family member 2)
- TEX54 (testis expressed 54)
- FKBP9 (FKBP prolyl isomerase 9)
- TAAR5 (trace amine associated receptor 5)
- THBS4 (thrombospondin 4)
- OR9Q1 (olfactory receptor family 9 subfamily Q member 1)
- C1QTNF2 (C1q and TNF related 2)
- FAM221B (family with sequence similarity 221 member B)
- DEFB118 (defensin beta 118)
- ABCA9 (ATP binding cassette subfamily A member 9)
- ZNF568 (zinc finger protein 568)
- SLC19A4P (solute carrier family 19 member 4, pseudogene)
- OR4K2 (olfactory receptor family 4 subfamily K member 2)
- GOLGA6D (golgin A6 family member D)
- SLC35G3 (solute carrier family 35 member G3)
- CYLC2 (cylicin 2)
- GDF5-AS1 (GDF5 antisense RNA 1)
- CCDC59 (coiled-coil domain containing 59)
- P3H1 (prolyl 3-hydroxylase 1)
- GJD4 (gap junction protein delta 4)
- SLC6A5 (solute carrier family 6 member 5)
- GOLGA8F (golgin A8 family member F)
- GAS1 (growth arrest specific 1)
- DCN (decorin)
- FAM114A1 (family with sequence similarity 114 member A1)
- SPATA3 (spermatogenesis associated 3)
- TMEM225 (transmembrane protein 225)
- COL5A2 (collagen type V alpha 2 chain)
- KIAA2012 (KIAA2012)
- ELN (elastin)
- ADAMTS5 (ADAM metallopeptidase with thrombospondin type 1 motif 5)
- CD248 (CD248 molecule)
- FBXL7 (F-box and leucine rich repeat protein 7)
- COL3A1 (collagen type III alpha 1 chain)
- CMKLR2 (chemerin chemokine-like receptor 2)
- GOLGA6C (golgin A6 family member C)
- FBN1 (fibrillin 1)
- UBTD2 (ubiquitin domain containing 2)
- CALHM2 (calcium homeostasis modulator family member 2)
- MEDAG (mesenteric estrogen dependent adipogenesis)
- HTRA3 (HtrA serine peptidase 3)
- MFAP4 (microfibril associated protein 4)
- FGF16 (fibroblast growth factor 16)
- DKKL1 (dickkopf like acrosomal protein 1)
- SH3PXD2B (SH3 and PX domains 2B)
- LAMA2 (laminin subunit alpha 2)
- VASH2 (vasohibin 2)
- TSHZ3 (teashirt zinc finger homeobox 3)
- GASK1A (golgi associated kinase 1A)
- LOXL1 (lysyl oxidase like 1)
- ADAMTS2 (ADAM metallopeptidase with thrombospondin type 1 motif 2)
- GLI3 (GLI family zinc finger 3)
- OR2B3 (olfactory receptor family 2 subfamily B member 3)
- UBTFL1 (upstream binding transcription factor like 1)
- GPX8 (glutathione peroxidase 8 (putative))
- OR5W2 (olfactory receptor family 5 subfamily W member 2)
- MYOD1 (myogenic differentiation 1)
- SLC35G5 (solute carrier family 35 member G5)
- P3H3 (prolyl 3-hydroxylase 3)
- EBF1 (EBF transcription factor 1)
- FKBP14 (FKBP prolyl isomerase 14)
- RCN3 (reticulocalbin 3)
- CERCAM (cerebral endothelial cell adhesion molecule)
- TCF21 (transcription factor 21)
- POGLUT3 (protein O-glucosyltransferase 3)
- FSTL1 (follistatin like 1)
- COL14A1 (collagen type XIV alpha 1 chain)
- OLFML3 (olfactomedin like 3)
- EVA1B (eva-1 homolog B)
- THAP2 (THAP domain containing 2)
- JDP2 (Jun dimerization protein 2)

Gene list: KIAA2012-AS1
